UBE2K (Homo sapiens): relations recorded in MSigDB transcription factor motif sets

UBE2K has its expression controlled by AR; CEBPG; ESR1; ESRRA; HNF4A; LEF1; MAZ; MECOM; MYB; MYOD1; NFE2L1; NR2F2; NR3C1; NRF1; PITX2; POU1F1; POU2F1; PPARA; REPIN1; SP1; TFAP4; TLX2; YY1; ZIC2.